TBC1D22A (Homo sapiens): relations recorded in MSigDB transcription factor motif sets

TBC1D22A has its expression controlled by ELK1; ESRRA; ITGAL; PAX4; PITX2; PPARG.